ZXDC (ZXD family zinc finger C)
Homo sapiens, TransmiR v3, ChIP-seq

Level 1: binding at a predicted promoter (26):
- hsa-mir-4503
- hsa-mir-4793
- hsa-mir-5047
- hsa-mir-4441
- hsa-mir-12136
- hsa-mir-12135
- hsa-mir-3064
- hsa-mir-6728
- hsa-mir-6859-2
- hsa-mir-10396a
- hsa-mir-1302-3
- hsa-mir-7161
- hsa-mir-340
- hsa-mir-558
- hsa-mir-7-3
- hsa-mir-153-1
- hsa-mir-4440
- hsa-mir-4485
- hsa-mir-4520-2
- hsa-mir-4785
- hsa-mir-1302-10
- hsa-mir-3921
- hsa-mir-3648-2
- hsa-mir-640
- hsa-mir-626
- hsa-mir-2467

Level 2: binding at a promoter supported by high-throughput data (35):
- hsa-mir-1278
- hsa-mir-5094
- hsa-mir-6859-3
- hsa-mir-6801
- hsa-mir-630
- hsa-mir-4707
- hsa-mir-762
- hsa-mir-3192
- hsa-mir-4727
- hsa-mir-3115
- hsa-mir-6797
- hsa-mir-3680-1
- hsa-mir-5001
- hsa-mir-4642
- hsa-mir-4438
- hsa-mir-6070
- hsa-mir-3157
- hsa-mir-6512
- hsa-mir-5009
- hsa-mir-2909
- hsa-mir-3651
- hsa-mir-4263
- hsa-mir-499a
- hsa-mir-1253
- hsa-mir-7851
- hsa-mir-4774
- hsa-mir-1248
- hsa-mir-7111
- hsa-mir-4644
- hsa-mir-3121
- hsa-mir-3662
- hsa-mir-591
- hsa-mir-548an
- hsa-mir-6866
- hsa-mir-5000
